# autosomal recessive nonsyndromic deafness 110

Organism: Mus musculus
Source: Alliance of Genome Resources disease annotations
Evidence codes: IEA electronic annotation

An autosomal recessive nonsyndromic deafness characterized by prelingual, bilateral hearing loss that has material basis in homozygous or compound heterozygous mutation in the COCH gene on chromosome 14q12.

Associated genes (1):
- Coch (cochlin): implicated via orthology, IEA based on COCH (Hsa)

Identifier: DOID:0111644
Synonyms: autosomal recessive deafness-110; DFNB110; HEARING LOSS, AUTOSOMAL RECESSIVE 110
Parent terms: is a autosomal recessive nonsyndromic deafness
